Atypical teratoid rhabdoid tumor ORPHA:99966
Homo sapiens, Enrichr library Orphanet Augmented 2021

Set type: genes associated with a disease
Resource: http://www.orphadata.org/

Genes (101):
- RNF26 (ring finger protein 26)
- ERCC2 (ERCC excision repair 2, TFIIH core complex helicase subunit)
- RBM42 (RNA binding motif protein 42)
- PRCC (proline rich mitotic checkpoint control factor)
- PAFAH1B3 (platelet activating factor acetylhydrolase 1b catalytic subunit 3)
- MRPS2 (mitochondrial ribosomal protein S2)
- MCM2 (minichromosome maintenance complex component 2)
- HSF1 (heat shock transcription factor 1)
- PRPF19 (pre-mRNA processing factor 19)
- TOMM40 (translocase of outer mitochondrial membrane 40)
- WDR18 (WD repeat domain 18)
- PRKCSH (PRKCSH beta subunit of glucosidase II)
- RBM10 (RNA binding motif protein 10)
- XAB2 (XPA binding protein 2)
- SMARCD1 (SWI/SNF related BAF chromatin remodeling complex subunit D1)
- GFER (growth factor, augmenter of liver regeneration)
- LMNB2 (lamin B2)
- ZMYND19 (zinc finger MYND-type containing 19)
- HGH1 (HGH1 cochaperone)
- MED24 (mediator complex subunit 24)
- MEN1 (menin 1)
- KHSRP (KH-type splicing regulatory protein)
- MLST8 (MTOR associated protein MLST8)
- MRPS34 (mitochondrial ribosomal protein S34)
- ATAD3A (ATPase family AAA domain containing 3A)
- SMARCB1 (SWI/SNF related BAF chromatin remodeling complex subunit B1)
- MCM7 (minichromosome maintenance complex component 7)
- CCDC86 (coiled-coil domain containing 86)
- TMEM201 (transmembrane protein 201)
- NT5DC2 (5'-nucleotidase domain containing 2)
- H2AX (H2A.X variant histone)
- RRP9 (ribosomal RNA processing 9, U3 small nucleolar RNA binding protein)
- SARS2 (seryl-tRNA synthetase 2, mitochondrial)
- U2AF2 (U2 small nuclear RNA auxiliary factor 2)
- CEP131 (centrosomal protein 131)
- PPP5C (protein phosphatase 5 catalytic subunit)
- USP5 (ubiquitin specific peptidase 5)
- SLC25A1 (solute carrier family 25 member 1)
- PRMT1 (protein arginine methyltransferase 1)
- SLX9 (SLX9 ribosome biogenesis factor)
- RAC3 (Rac family small GTPase 3)
- TTLL12 (tubulin tyrosine ligase like 12)
- TRAF7 (TNF receptor associated factor 7)
- CHTF18 (chromosome transmission fidelity factor 18)
- BOP1 (BOP1 ribosomal biogenesis factor)
- DDX54 (DEAD-box helicase 54)
- ZNF777 (zinc finger protein 777)
- MRPL12 (mitochondrial ribosomal protein L12)
- HSPBP1 (HSPA (Hsp70) binding protein 1)
- THAP4 (THAP domain containing 4)
- PRPF31 (pre-mRNA processing factor 31)
- SMPD4 (sphingomyelin phosphodiesterase 4)
- SRM (spermidine synthase)
- MTA1 (metastasis associated 1)
- GPS1 (G protein pathway suppressor 1)
- EEFSEC (eukaryotic elongation factor, selenocysteine-tRNA specific)
- ERAL1 (Era like 12S mitochondrial rRNA chaperone 1)
- POLD2 (DNA polymerase delta 2, accessory subunit)
- VARS1 (valyl-tRNA synthetase 1)
- RAVER1 (ribonucleoprotein, PTB binding 1)
- PPP2R5D (protein phosphatase 2 regulatory subunit B'delta)
- NPM3 (nucleophosmin/nucleoplasmin 3)
- NELFB (negative elongation factor complex member B)
- TRIM28 (tripartite motif containing 28)
- LRRC45 (leucine rich repeat containing 45)
- SSRP1 (structure specific recognition protein 1)
- MAZ (MYC associated zinc finger protein)
- TELO2 (telomere maintenance 2)
- RECQL4 (RecQ like helicase 4)
- PES1 (pescadillo ribosomal biogenesis factor 1)
- GTF2H4 (general transcription factor IIH subunit 4)
- EIF5A (eukaryotic translation initiation factor 5A)
- TCF3 (transcription factor 3)
- XRCC6 (X-ray repair cross complementing 6)
- FARSA (phenylalanyl-tRNA synthetase subunit alpha)
- NOC4L (nucleolar complex associated 4 homolog)
- CCT7 (chaperonin containing TCP1 subunit 7)
- HMGA1 (high mobility group AT-hook 1)
- CTU2 (cytosolic thiouridylase subunit 2)
- DYNC2I2 (dynein 2 intermediate chain 2)
- SF3A2 (splicing factor 3a subunit 2)
- DCAF15 (DDB1 and CUL4 associated factor 15)
- POLD1 (DNA polymerase delta 1, catalytic subunit)
- SPINDOC (spindlin interactor and repressor of chromatin binding)
- APEX1 (apurinic/apyrimidinic endodeoxyribonuclease 1)
- CPSF1 (cleavage and polyadenylation specific factor 1)
- ARHGDIA (Rho GDP dissociation inhibitor alpha)
- CHERP (calcium homeostasis endoplasmic reticulum protein)
- ZBTB12 (zinc finger and BTB domain containing 12)
- SGTA (small glutamine rich tetratricopeptide repeat co-chaperone alpha)
- DVL2 (dishevelled segment polarity protein 2)
- IPO4 (importin 4)
- LIG1 (DNA ligase 1)
- DDX49 (DEAD-box helicase 49)
- SRRT (serrate, RNA effector molecule)
- WDR5 (WD repeat domain 5)
- SNRPA (small nuclear ribonucleoprotein polypeptide A)
- PSMD3 (proteasome 26S subunit, non-ATPase 3)
- TAF6 (TATA-box binding protein associated factor 6)
- TEDC2 (tubulin epsilon and delta complex 2)
- FANCG (FA complementation group G)
